signaling receptor activator activity
Homo sapiens, miEAA, miRPathDB GO Molecular function mature

microRNAs (5):
- hsa-miR-223-3p
- hsa-miR-29b-3p
- hsa-miR-335-5p
- hsa-miR-4798-5p
- hsa-miR-146a-5p
